Transcription factor: ZNF48 (zinc finger protein 48)
Species: Homo sapiens
Database: ChEA3 tissue library, lung
Content: genes co-expressed with the factor in samples of this tissue

Co-expressed genes (300):
ZNF768, SPINDOC, ZBTB12, DBNDD1, CDCA5, FBXL19, CDT1, TMEM201, ZMYND19, TCF3, GPRIN1, RABL6, TEDC2, RPUSD1, MAZ, FEN1, SLC25A10, KLF16, RECQL4, KLC2, FBL, ZNF787, LRRC20, SOX12, MEN1,
PXMP2, SCRIB, MCM7, CTXN1, TRIM28, ZWINT, PPP1R14B, BOP1, NAT14, SAE1, BRSK2, PPM1G, PDF, ATAD3A, LRRC42, LMNB2, U2AF2, CHAF1A, SHMT2, NT5DC2, TMEM132A, CBX8, RAC3, ALYREF, C8orf82,
SCAF1, RCC1L, MRGBP, TRIM11, DVL2, AHCY, TRMT61A, PRMT1, CARM1, CD2BP2, RPS2, NELFB, SAMD1, PAQR4, E2F1, RNF40, TWNK, EPOP, CDC25A, HSF1, MCM2, AXIN1, CBX1, ZNF598, DDX54,
UCP3, TUBB, ZNF777, SSRP1, FOXM1, PCNX3, DPH2, ARMC6, NUP62, RITA1, NLE1, CPSF4, TRAF7, PLK1, SMPD4, NONO, MLST8, ZCCHC3, RBM15B, SLC25A22, TCOF1, REPIN1, GIT1, MAGEF1, SNRPA,
TAF4, GDF1, SLC2A4RG, TMEM198, CENPB, POLD1, GPS1, PELP1, CCDC86, B3GALT6, UBFD1, SGTA, ASPNAT, PGP, POC1A, TMEM250, ZNF865, FZD2, SLC52A2, SMARCB1, CENPV, LRRC45, SETD1A, RMI2, UCK2,
PCGF2, FOXO3B, DHRS11, CBX2, TAF6L, PYCR1, RPLP0, ECI1, ERI3, MZT2B, DYNC2I2, SLC35B2, MEGF8, CAD, MEX3D, TIMELESS, LSM14B, IRAK1, RANGAP1, SLC5A6, RBM10, CNP, ALKBH2, CTB-50L17.10, ENTR1,
ZNF512B, GTSE1, TCFL5, ISOC2, PRR22, PATZ1, VPS37D, MGAT4B, CDC34, TARBP2, SENP3, MYPOP, CCT7, UNG, BYSL, CBARP, KDM1A, TARS1, PRPF19, LONP1, RP11-1223D19.5, HNRNPA0, TIGD5, SARS2, HDAC2,
USP5, LLGL1, KIF22, ZNF282, CENPO, POLRMT, ZNF205, KIFC1, CDC25C, CERS1, SMYD5, MAP2K2, GFER, REXO4, SART1, NPM3, DUX4L9, ANKRD13B, DHCR7, LETM1, C1orf35, PTBP1, YDJC, PPP5C, HNRNPL,
KHSRP, MRPL12, SMARCD1, VARS1, FOXK2, LRRC59, CLUH, PUF60, DHX30, GIPC1, MTA2, DUSP8P1, PES1, CCDC106, TSEN34, TBL3, YTHDF1, PCNA, PHF23, PURG, THEM6, CELSR3, RCCD1, PRC1, EHMT2,
FASTKD4, ZNF837, MYBL2, DHX33, IFRD2, RRP36, CCT3, TRAF4, SAPCD2, CADM4, SACK1H, CCHCR1, BRAT1, SH2D7, QSOX2, TSSK5P, STOML2, INTS5, NIPSNAP1, LMNB1, H2AX, CCNF, MARCKSL1, SMIM45, TOMM40,
FANCG, GEMIN4, METTL13, YKT6, MCM3, SEPHS1, AKT1S1, AP3D1, PHB2, CPTP, HIRA, ENDOG, LIG1, ASF1B, KIF2C, SLC25A1, THAP4, INCENP, GCN1, ESPL1, NABP2, FAM131C, JPT2, KIF18B, RALY,
FH, GMEB2, GSK3A, SMG8, CDC45, CNOT3, HNRNPAB, ATXN7L3, SLC33A2, NACC1, MTA1, EIF5A, EIF3C, NCAPD2, PSAT1, PFN2, TLE1, LIN9, B4GALNT4, LRFN4, XPO5, RTN4R, MACROH2A2, PHB1P9, BOD1
